positive regulation of cell junction assembly
Homo sapiens, Gene Ontology annotations

Any process that activates or increases the frequency, rate or extent of cell junction assembly.

Identifier: GO:1901890
Synonyms: up regulation of cell junction assembly; up-regulation of cell junction assembly; upregulation of cell junction assembly
Parent terms: is a positive regulation of cellular component biogenesis; is a positive regulation of cellular component organization; is a regulation of cell junction assembly
Regulates: positively regulates cell junction assembly
Child terms with annotated genes: positive regulation of focal adhesion assembly (25); positive regulation of synapse assembly (45); positive regulation of bicellular tight junction assembly (10); positive regulation of gap junction assembly (6)
Aspect: biological process
Evidence codes: IEA electronic annotation; ISS sequence or structural similarity

Genes annotated directly (1):
- CRB3 (crumbs cell polarity complex component 3): involved in, ISS; IEA

Further genes annotated to more specific terms (85):
GHRL, IQSEC2, ACE2, CLDN1, CLSTN1, THBS2, NLGN2, EEF2K, FERMT2, LRRC4C, PTK2, CLSTN2, GRID2, SEMA4A, RAC1, MYOC, HRG, SEMA4D, PTPRD, ST8SIA2, IRX3, THY1, ADNP, PTPRJ, EPHA2,
CNTNAP2, CFL1, NRXN1, ROCK1, NLGN3, PRKCA, CLSTN3, TSC1, EPHB3, S100A10, KDR, ACVRL1, NPHP1, IL17A, ITGB1BP1, MAP4K4, AGT, AGRN, SDC4, DSG3, SLITRK1, TBX5, NPHP4, ABL1, GPRASP3,
STAU2, NRP1, DLG4, EFNA5, SFRP1, WNT4, CLDN5, VEGFA, WNT7A, SRPX2, LRRC4B, SLITRK5, SMAD3, IL1RAP, BDNF, EPHB2, SLITRK6, CAV1, CUX2, ANKRD28, SLITRK4, NLGN1, EPHB1, TEK, SLITRK3,
GDF2, VSTM5, DLG5, SLITRK2, OXT, CDKL5, COL16A1, IL1RAPL1, SYNDIG1, PPM1F
